mouse aging pro genage
Homo sapiens, Enrichr library Enrichr Users Contributed Lists 2020

Set type: gene lists contributed by users
Resource: https://maayanlab.cloud/Enrichr

Genes (81):
NOS3, HTRA2, STUB1, APOE, PAWR, XRCC6, PARP1, UCP2, SIRT7, FOXM1, RBM38, NCOR2, XPA, TOPORS, DMD, HELLS, HNRNPD, CDC14C, CHEK2, HTR1B, BUB3, GRN, TERT, FXN, PTEN,
ERCC4, SOD3, LMNA, MSRA, XRCC5, RAE1, IGF1, ADRA1A, GSK3A, ATG5, TOP3B, MCM2, FN1, MIR17, CDK7, ERCC2, ARHGAP1, BUB1B, CISD2, SIRT1, PPARG, ATR, CASP2, SIRT6, COL1A1,
ATM, G6PD, NFKB1, NUDT1, BRCA1, CAV1, SOD2, MGAT5, TPP2, CLOCK, CDC14B, JUND, PCK1, SLC25A4, ERCC1, FGF23, RICTOR, CAT, MSH2, PRDX1, PLAU, FGF21, POLG, KL, SOCS2,
SQSTM1, EFEMP1, GDF15, NEIL1, ZMPSTE24, PPM1D
